Organism: Arabidopsis thaliana
Source: Gene Ontology annotations
Aspect: biological process
Evidence codes: IMP mutant phenotype

Genes annotated directly (1):
- APE2 (Glucose-6-phosphate/phosphate translocator-like protein): acts upstream of or within, IMP PMID:12472685

Further genes annotated to more specific terms (6):
AT4G03950 PPT2 CUE1 AT5G17630 GPT2 GPT1

GO term: triose phosphate transport
The directed movement of triose phosphate into, out of or within a cell, or between cells, by means of some agent such as a transporter or pore.
Identifier: GO:0015717
Synonyms: aldotriose phosphate transport
Parent terms: is a organophosphate ester transport; is a carbohydrate derivative transport
Child terms with annotated genes: triose phosphate transmembrane transport (7)
